Term: sublingual gland
Species: Homo sapiens
Database: TISSUES (Jensen lab), knowledge channel; confidence from 1 to 5
Description: Gland situated or administered under the tongue; the smallest of the three salivary glands, occurring in pairs, predominantly mucous in type, and draining into the oral cavity through 10 to 30 sublingual ducts.
Identifier: BTO:0001315
Parent terms: is a salivary gland
Aspect: BrendaTissueOBO

Genes annotated directly (2):
- MUC5B (mucin 5B, oligomeric mucus/gel-forming): confidence 4, UniProtKB-RC
- MUC5AC (mucin 5AC, oligomeric mucus/gel-forming): confidence 4, UniProtKB-RC
